# Hepatomegaly

Organism: Homo sapiens
Source: Harmonizome dataset DisGeNET Gene-Phenotype Associations
Set type: phenotype
Association: gene-phenotype associations curated from genetic association studies
Measurement: genetic association by data aggregation from genome-wide association and other genetic association studies

Abnormally increased size of the liver. (Human Phenotype Ontology, HP_0002240)

Genes (506):
SLC20A2, ATRX, POLD1, INPP5E, HADHA, GBA1, USP18, PC, TGFB1, DPM1, CPT2, ETFA, RASA2, VPS13A, PDGFB, CYP1B1, IL2RA, VPS33A, SBDS, PTPRC, PCCB, MET, FGF12, RAG1, TMEM126B,
ASL, CYBC1, CIDEC, NAGS, RHBDF2, TACO1, KRT17, CAV1, PYGL, TMEM165, NLRP3, PEPD, GLIS3, SKIC2, STX1A, IGF2, IL2RB, ANTXR1, LEPR, DPM2, ACADL, MYBPC3, KCNJ11, NAGA, PPARG,
CA2, NDUFS4, SCARB2, CTC1, HBG2, GALT, NEK8, ACOT1, RAG2, SPTA1, SLC22A5, TMEM67, PKHD1, NHP2, CYP7B1, PEX13, MST1, CD19, PDGFRA, CYBA, MT-ND4, LEP, LRP5, PEX26, SLC17A5,
TRIM37, NLRC4, PLPBP, PRF1, ITK, ASAH1, XRCC4, SESN2, ACAT1, NGLY1, COPS3, DDRGK1, ITCH, UCP2, ETFDH, SERPINA1, PEX10, IDS, FASLG, ETFB, SEC63, GUSB, LIPA, NDUFS1, GUCY2D,
ACADM, NCF2, NRAS, COX6B1, MBOAT2, WRAP53, CDKN1C, ADAMTS5, ABCC2, HMGCS2, ICOS, KRAS, ABHD5, AGA, A2ML1, NDUFB9, SLC39A4, AKT2, RTEL1, PIGS, CABCOCO1, PTPN11, PDGFRB, STAC3, NDUFAF4,
HPGD, PSMB4, SLC7A7, ABCA1, NUBPL, BRAF, HGSNAT, SNX10, ATP6V1B2, SMPD1, XYLT1, HEXA, GPC4, CAVIN1, ATPAF2, TUFM, NAGLU, AUH, CASR, XPR1, RFT1, NDUFAF1, NDUFB11, PCCA, TNFRSF13C,
H3-3A, PSAP, NDUFB3, HFE, STX11, HMGCL, MMUT, CASP10, CLCA4, CD96, ABCC8, SLCO2A1, NDUFAF2, AGGF1, ALDH7A1, PRKCD, MT-ND6, NLRP1, KRT6C, EHHADH, MPV17, MLC1, CTNNB1, MARS1, LACC1,
CR2, CTSK, BMP2, TRAPPC11, A1BG, FGA, GAA, JAM3, UQCRB, COX8A, CPOX, AHR, LBR, SLC13A5, AP3B1, TNFRSF1B, MAGT1, SLC4A1, LTBR, GPR35, PEX2, TCF4, IL6, GCDH, PPARA,
DNAJC21, PIK3C2A, LIPE, ZAP70, MYORG, NPC1, CDIN1, TIMMDC1, DGUOK, BBS9, HMOX1, SLC25A13, COX14, FAM111B, AMACR, SC5D, COA8, CBS, ALG2, FAS, SLC2A1, KRT16, KLF11, CALR, GNE,
PHKG2, PEX14, TNFSF11, MOGS, PLEKHM1, RHAG, CYBB, LCAT, CRYGD, ADAMTSL2, JAK2, COG7, EPB42, DIPK1A, PET100, RNASEH2A, RELA, ALG8, PHKB, HNF1A, MEFV, COX4I2, PRKCSH, PNPLA2, INPPL1,
MMAA, ABCC3, ACADVL, DYNC2LI1, CD28, KRT6B, IFT122, LRRCC1, TRMU, NDUFV2, MT-ND1, MT-ATP6, TNFRSF11A, G6PC3, MT-ND5, CD55, NR1H2, NDUFA1, GFM1, TERT, SCO1, GPD1, SOS2, PSMB9, USB1,
ARSB, HBA1, BSCL2, POLG2, RIT1, EWSR1, PIGM, RAF1, ABCB11, PHKA2, DHDDS, NPHP3, NHLRC2, ERBB3, MRPL3, B2M, PSMB8, NCF1, BTNL2, MMAB, MYD88, COG5, SUMF1, KAT6B, UNC13D,
MECP2, PEX6, SGSH, AGL, CTNS, SBSPON, GNMT, CC2D2A, SF3B1, GALE, COX10, TNFRSF13B, IFT140, MPC1, FOXRED1, LPIN2, CD40LG, SLC25A20, IL1RN, RAB27A, GLB1, DAPK2, SLC37A4, SLC29A3, SAA1,
WDR35, LARS1, NDUFS7, PEX16, CYP1A1, MYO1B, FASTKD2, NEU1, DAXX, HBA2, PEX11B, RASGRP1, ACOX1, SOS1, VPS45, NDUFS2, PTRH2, SOX10, PEX5, CHD7, NDUFB10, FBP1, SKIC3, DNASE1L3, G6PC1,
GPR155, CD27, PEX1, PRSS35, IL7R, DCTN4, LTBP3, ERCC8, GALNS, TET2, COX20, FAH, DOLK, GPC3, MFN2, NPC2, ANK1, ATP7B, AKR1D1, HNF4A, NR1I3, TCIRG1, ADA2, ALMS1, ALG1,
STEAP3, KCNN4, AKR7A3, HSD17B4, F5, BTD, LMNA, BOLA3, DCLRE1C, SP110, HSD3B7, CYGB, SH2D1A, CYP1A2, LIG4, HDC, PLAGL1, GALNT13, WT1, RRAS, SRP54, ALDH1B1, PCK1, LYZ, NDUFA6,
NOS3, NR1H4, KLF1, APOA1, ADA, NOTCH2, VMA22, ATG5, TALDO1, HBG1, MRAS, OSTM1, ABCD3, DKC1, ALG13, NOS2, MIF, MPI, GATA2, NFE2L2, MCM4, NR1I2, NDUFV1, CTLA4, PEX3,
HAMP, GNPTAB, APOC2, TSFM, LYST, MT-ND3, POLG, GNS, KEAP1, CPT1A, PEX19, DIS3L2, XIAP, FDX2, TINF2, SLC25A15, MRPS7, KRT6A, CLDN1, HBB, NCF4, NDUFAF3, GPC1, ABCB4, IDUA,
SPTB, MVK, FERMT3, NDUFS6, ALG9, HJV, ALB, PARN, EFL1, FOS, NDUFS3, HLA-DRB1, CFTR, PMM2, ERCC6, MAPK14, SCYL1, DCDC2, IL2RG, FUCA1, CAMK2A, GLRX5, NR5A2, KCNH1, PEX12,
RPL5, TMEM70, MPL, LZTR1, NOP10, ASS1, NDUFS8, IFT172, MT-ND2, ATP6AP1, DHFR, OCLN, SLC30A10, NDUFA11, AGPAT2, CLCN7, APOE, NDUFAF5, RPGRIP1L, DLD, HYOU1, GPIHBP1, ALDOB, CD70, ATP8B1,
MAN2B1, EIF2AK3, KCNQ1, DSCAM, AP3D1, SLC25A19

Link: https://www.disgenet.org/browser/0/1/0/C0019209
